Organism: Homo sapiens
Source: Human Phenotype Ontology gene annotations

Genes with this phenotype in their diseases (1):
- ELMO2 (engulfment and cell motility 2): primary intraosseous venous malformation (OMIM:606893, 8/8)

Phenotype: Supraumbilical raphe
An abnormality of the sternum that presents at birth as a ventral sternal non-union defect, due to an abnormality of the fusion of the layers of the skin. It presents as a scar-like line that extends upward from the umbilicus (belly button).
Identifier: HP:0410276
Synonyms: Midline supraumbilical raphe
Parent terms: is a Abnormal sternum morphology
